SHOX2 (SHOX homeobox 2)
Homo sapiens, TFLink, small- and large-scale evidence

Targets (2):
- ACAN (aggrecan)
- NPPB (natriuretic peptide B)
